# antibiotics

Organism: Homo sapiens
Source: Harmonizome dataset GeneRIF Biological Term Annotations
Set type: biological term
Association: gene-biological term associations from literature-supported statements describing functions of genes
Measurement: association by literature curation

Genes (15):
- ABCC4 (ATP binding cassette subfamily C member 4 (PEL blood group))
- CAMP (cathelicidin antimicrobial peptide)
- CDK2 (cyclin dependent kinase 2)
- CDKN1A (cyclin dependent kinase inhibitor 1A)
- CFTR (CF transmembrane conductance regulator)
- CRP (C-reactive protein)
- CTNNB1 (catenin beta 1)
- ELANE (elastase, neutrophil expressed)
- GSR (glutathione-disulfide reductase)
- HBA1 (hemoglobin subunit alpha 1)
- KCNH2 (potassium voltage-gated channel subfamily H member 2)
- MMP2 (matrix metallopeptidase 2)
- MMP9 (matrix metallopeptidase 9)
- NOD2 (nucleotide binding oligomerization domain containing 2)
- ORM1 (orosomucoid 1)
